# MP_ABNORMAL_RENAL_GLOMERULUS_BASEMENT_MEMBRANE_THICKNESS

Organism: Mus musculus
Source: MSigDB 2026.2.Mm, Mammalian Phenotype Ontology

increased or decreased width of the layer of extracellular matrix that lies between the endothelium of the glomerular capillaries and the podocytes of the inner or visceral layer of the Bowman capsule

Members (33):
Ins2, Lamb2, Lep, Rhpn1, Grm1, Rtn3, Clec2h, Pkn1, Gprc5a, Gdnf, Col4a5, Cd151, Fas, Crim1, Ager, Lama5, Vegfa, Myo1e, Itga3, a, Emcn, Myo9a, Lmx1b, Rrm2b, Wt1,
Ddr1, Col4a3, Bbs10, Mtss1, Col4a4, Smad3, C3, E2f2

Exact source: MP:0011349
